CLEC12A (Homo sapiens): relations recorded in curated interaction databases

CLEC12A interacts with ADAMTS2 (IntAct/BioGRID) [PMID 26186194, 28514442, 33961781]; APP (IntAct/BioGRID) [PMID 28514442, 33961781]; BNIP1 (IntAct/BioGRID) [PMID 26186194, 28514442, 33961781]; CFTR (IntAct) [PMID 35156780]; CLEC1A (IntAct/BioGRID) [PMID 32296183]; COLEC12 (IntAct/BioGRID) [PMID 26186194, 28514442, 33961781]; DNAJC1 (IntAct/BioGRID) [PMID 26186194, 28514442, 33961781]; GAPDHS (BioGRID) [PMID 33961781]; GAS6 (IntAct/BioGRID) [PMID 26186194, 28514442, 33961781]; GOSR1 (IntAct/BioGRID) [PMID 26186194, 28514442, 33961781]; GOSR2 (IntAct/BioGRID) [PMID 26186194, 28514442, 33961781]; IKBIP (IntAct/BioGRID) [PMID 26186194, 28514442]; LRP11 (IntAct/BioGRID) [PMID 28514442, 33961781]; MACO1 (BioGRID) [PMID 26186194]; MAN2A2 (IntAct/BioGRID) [PMID 26186194, 28514442, 33961781]; MED29 (BioGRID) [PMID 33961781]; MESD (IntAct/BioGRID) [PMID 26186194, 28514442, 33961781]; PBXIP1 (IntAct/BioGRID) [PMID 26186194, 28514442, 33961781]; PTPN11 (BioGRID) [PMID 15238421]; PTPN6 (BioGRID) [PMID 15238421]; RAB17 (BioGRID) [PMID 33961781]; SNAP47 (BioGRID) [PMID 26186194, 33961781]; SOX13 (IntAct/BioGRID) [PMID 26186194, 28514442, 33961781]; STX10 (IntAct/BioGRID) [PMID 26186194, 28514442, 33961781]; STX18 (IntAct/BioGRID) [PMID 26186194, 28514442, 33961781].
CLEC12A interacts with STX5 (IntAct/BioGRID) [PMID 26186194, 28514442, 33961781]; STX6 (IntAct/BioGRID) [PMID 26186194, 28514442, 33961781]; STX8 (IntAct/BioGRID) [PMID 26186194, 28514442, 33961781]; SUN1 (BioGRID) [PMID 26186194]; TARS3 (BioGRID) [PMID 26186194]; VAMP4 (IntAct/BioGRID) [PMID 26186194, 28514442]; VTI1A (IntAct/BioGRID) [PMID 26186194, 28514442, 33961781]; VTI1B (IntAct/BioGRID) [PMID 26186194, 28514442, 33961781]; XPO5 (IntAct/BioGRID) [PMID 26186194, 28514442, 33961781].